Organism: Bos taurus
Source: Gene Ontology annotations
Aspect: biological process
Evidence codes: IEA electronic annotation

Genes annotated directly (2):
- ABCC2 (ATP binding cassette subfamily C member 2): involved in, IEA
- ALB (albumin): involved in, IEA

GO term: bilirubin transport
The directed movement of bilirubin into, out of or within a cell, or between cells, by means of some agent such as a transporter or pore.
Identifier: GO:0015723
Parent terms: is a dicarboxylic acid transport; is a nitrogen compound transport
